ZBTB25 (zinc finger and BTB domain containing 25)
Homo sapiens, TransmiR v3, ChIP-seq

Level 1: binding at a predicted promoter (44):
- hsa-mir-10398
- hsa-mir-106b
- hsa-mir-1184-1
- hsa-mir-12119
- hsa-mir-12121
- hsa-mir-12128
- hsa-mir-12136
- hsa-mir-1226
- hsa-mir-1227
- hsa-mir-1234
- hsa-mir-1301
- hsa-mir-1302-10
- hsa-mir-1302-3
- hsa-mir-153-1
- hsa-mir-1538
- hsa-mir-191
- hsa-mir-21
- hsa-mir-25
- hsa-mir-26a-2
- hsa-mir-3064
- hsa-mir-422a
- hsa-mir-425
- hsa-mir-4690
- hsa-mir-4726
- hsa-mir-4728
- hsa-mir-4734
- hsa-mir-4746
- hsa-mir-4793
- hsa-mir-5047
- hsa-mir-5690
- hsa-mir-6079
- hsa-mir-613
- hsa-mir-616
- hsa-mir-6501
- hsa-mir-6505
- hsa-mir-6782
- hsa-mir-6789
- hsa-mir-6796
- hsa-mir-6797
- hsa-mir-6859-2
- hsa-mir-7-3
- hsa-mir-7161
- hsa-mir-8075
- hsa-mir-93

Level 2: binding at a promoter supported by high-throughput data (59):
hsa-mir-103a-1 hsa-mir-1236 hsa-mir-1248 hsa-mir-1253 hsa-mir-1273c hsa-mir-1306 hsa-mir-1343 hsa-mir-1825 hsa-mir-1914 hsa-mir-3115 hsa-mir-3128 hsa-mir-3177 hsa-mir-320a hsa-mir-324 hsa-mir-3618 hsa-mir-3680-1 hsa-mir-4422 hsa-mir-4485 hsa-mir-4519 hsa-mir-4646 hsa-mir-4647 hsa-mir-4657 hsa-mir-4721 hsa-mir-4723 hsa-mir-4727
hsa-mir-4779 hsa-mir-4786 hsa-mir-5001 hsa-mir-5006 hsa-mir-5009 hsa-mir-5091 hsa-mir-5094 hsa-mir-550a-1 hsa-mir-558 hsa-mir-5697 hsa-mir-6070 hsa-mir-624 hsa-mir-647 hsa-mir-6516 hsa-mir-6735 hsa-mir-6741 hsa-mir-6751 hsa-mir-6802 hsa-mir-6803 hsa-mir-6804 hsa-mir-6816 hsa-mir-6832 hsa-mir-6847 hsa-mir-6849 hsa-mir-6852
hsa-mir-6853 hsa-mir-6856 hsa-mir-6859-3 hsa-mir-6862-1 hsa-mir-7111 hsa-mir-762 hsa-mir-765 hsa-mir-937 hsa-mir-939
